Organism: Mus musculus
Source: miEAA, NPInter mature

microRNAs (9):
mmu-miR-128-3p, mmu-miR-1943-5p, mmu-miR-1966-5p, mmu-miR-455-3p, mmu-miR-1898, mmu-miR-6539, mmu-miR-150-3p, mmu-miR-380-3p, mmu-miR-697

microRNA set: Ikzf4
